# mmu-miR-7669-3p

Organism: Mus musculus
Source: DIANA-TarBase v9

Targets supported by HITS-CLIP (2):
Erhrt-ps Gigyf1
